# infantile hypercalcemia 1

Organism: Caenorhabditis elegans
Source: Alliance of Genome Resources disease annotations
Evidence codes: IEA electronic annotation

A hypercalcemia that has material basis in homozygous or compound heterozygous mutation in the CYP24A1 gene on chromosome 20q13.

Associated genes (1):
- cyp-44A1 (putative cytochrome P450 CYP44): implicated via orthology, IEA based on CYP24A1 (Hsa)

Identifier: DOID:0061136
Synonyms: HCINF1; Idiopathic Hypercalcemia of Infancy
Parent terms: is a autosomal recessive disease; is a inherited metabolic disorder; is a Infantile Hypercalcemia
